# Activated myofibroblast, Ovary, Ovarian clear cell carcinoma

Organism: Homo sapiens
Source: CellMarker 2.0
Tissue: Ovary
Condition: Ovarian clear cell carcinoma

Marker genes (2):
- MCAM (melanoma cell adhesion molecule): experiment (PMID 34322886)
- MFGE8 (milk fat globule EGF and factor V/VIII domain containing): experiment (PMID 34322886)

Papers: A multi-ethnic analysis of immune-related gene expression signatures in patients with ovarian clear cell carcinoma. The Journal of pathology 2021 (PMID 34322886)
